GO term: transcription coactivator activity
Species: Rattus norvegicus
Database: Gene Ontology annotations
Description: A transcription coregulator activity that activates or increases the transcription of specific gene sets via binding to a DNA-binding transcription factor at a specific genomic locus, either on its own or as part of a complex. Coactivators often act by altering chromatin structure and modifications. For example, one class of transcription coactivators modifies chromatin structure through covalent modification of histones. A second class remodels the conformation of chromatin in an ATP-dependent fashion. A third class modulates interactions of DNA-bound DNA-binding transcription factors with other transcription coregulators. A fourth class of coactivator activity is the bridging of a DNA-binding transcription factor to the general (basal) transcription machinery. The Mediator complex, which bridges sequence-specific DNA binding transcription factors and RNA polymerase, is also a transcription coactivator.
Identifier: GO:0003713
Synonyms: transcription co-activator activity
Parent terms: is a transcription coregulator activity
Aspect: molecular function
Evidence codes: IBA biological aspect of ancestor; IDA direct assay; IEA electronic annotation; IGI genetic interaction; IMP mutant phenotype; ISO sequence orthology; ISS sequence or structural similarity; TAS traceable author statement

Genes annotated directly (22):
- Crebbp (CREB binding lysine acetyltransferase): enables, TAS PMID:12477714; IEA; IBA; ISO
- Dcc (DCC netrin 1 receptor): enables, IMP PMID:12840034
- Elob (elongin B): enables, IDA PMID:7638163
- Ep300 (EP300 lysine acetyltransferase): enables, IGI with Sp3, Sp1 PMID:10362258; IEA; ISO
- Hipk2 (homeodomain interacting protein kinase 2): contributes to, ISO
- Hyal2 (hyaluronidase 2): contributes to, ISO
- Med24 (mediator complex subunit 24): enables, IDA PMID:12189208; ISO
- Myt1l (myelin transcription factor 1-like): enables, IDA PMID:8631881
- Ncoa2 (nuclear receptor coactivator 2): enables, IEA; ISS; IBA; ISO
- Nkx2-1 (NK2 homeobox 1): enables, IDA PMID:9425125
- Nr3c1 (nuclear receptor subfamily 3, group C, member 1): enables, IDA PMID:12145311
- Nupr1 (nuclear protein 1, transcriptional regulator): enables, ISS; IEA
- Pcbd1 (pterin-4 alpha-carbinolamine dehydratase 1): enables, IDA PMID:1763325
- Ppargc1a (PPARG coactivator 1 alpha): enables, IDA PMID:12107181; IBA; IEA; ISO
- Psmd9 (proteasome 26S subunit, non-ATPase 9): enables, IDA PMID:10567574
- Sfr1 (SWI5-dependent homologous recombination repair protein 1): enables, IEA; ISS; IBA; ISO
- Snd1 (staphylococcal nuclease and tudor domain containing 1): enables, TAS PMID:11124528
- Sra1 (steroid receptor RNA activator 1): enables, IDA PMID:12350225; IEA; IBA; ISO
- Tada2a (transcriptional adaptor 2A): enables, IEA; IBA
- Wbp2 (WW domain binding protein 2): enables, IEA; ISS; IBA; ISO
- Wwox (WW domain-containing oxidoreductase): contributes to, ISO
- Zfp335 (zinc finger protein 335): enables, ISS

Genes annotated directly: enables, IEA; ISO (63):
Actn2, Ankrd1, Arid1a, Birc2, Brd7, Brd8, Ccar1, Ccdc62, Cebpz, Ddx17, Dhx9, Eny2, Gmnc, Gps2, Ing4, Irf4, Kat2a, Kat2b, Kat6a, Kat6b, Kdm5a, Kmt2e, Ldb1, Maged1, Med13l,
Med17, Med21, Med30, Mms19, Mrtfa, Mrtfb, Ncoa1, Ncoa6, Niban2, Notch1, Npat, Pdlim1, Phf2, Ptchd1, Pus1, Rap2c, Rbpms, Rere, Rnf20, Slc30a9, Smarca2, Srcap, Sting1, Taf12, Tmf1,
Trim21, Trim25, Trim27, Utf1, Vgll2, Wdr77, Wnt3a, Xpc, Zcchc12, Zfpm2, Zxda, Zxdb, Zxdc

Genes annotated directly: enables, ISO (90):
- Aatf (apoptosis antagonizing transcription factor)
- Acss2 (acyl-CoA synthetase short-chain family member 2)
- Actn1 (actinin, alpha 1)
- Arid5b (AT-rich interaction domain 5B)
- Arrb1 (arrestin, beta 1)
- Asxl1 (ASXL transcriptional regulator 1)
- Atn1 (atrophin 1)
- Bcl3 (BCL3, transcription coactivator)
- Brd4 (bromodomain containing 4)
- Camta2 (calmodulin binding transcription activator 2)
- Cd274 (CD274 molecule)
- Ciita (class II, major histocompatibility complex, transactivator)
- Cited1 (Cbp/p300 interacting transactivator with ED-rich tail 1)
- Cpap (centrosome assembly and centriole elongation protein)
- Dot1l (DOT1 like histone lysine methyltransferase)
- Edf1 (endothelial differentiation-related factor 1)
- Fus (Fus RNA binding protein)
- Helz2 (helicase with zinc finger 2)
- Hmgb1 (high mobility group box 1)
- Hmgb2 (high mobility group box 2)
- Hmgb2l1 (high mobility group box 2-like 1)
- Hmgb2l2 (high mobility group box 2 like 2)
- Jade1 (jade family PHD finger 1)
- Kat8 (lysine acetyltransferase 8)
- Kdm1a (lysine demethylase 1A)
- Kdm4c (lysine demethylase 4C)
- Lmo2 (LIM domain only 2)
- Lpin1 (lipin 1)
- Med14 (mediator complex subunit 14)
- Med16 (mediator complex subunit 16)
- Med4 (mediator complex subunit 4)
- Med6 (mediator complex subunit 6)
- Mid2 (midline 2)
- Mtdh (metadherin)
- Naca (nascent polypeptide associated complex subunit alpha)
- Nfe2l1 (NFE2 like bZIP transcription factor 1)
- Notch2 (notch receptor 2)
- Notch4 (notch receptor 4)
- Npm1 (nucleophosmin 1)
- Nucks1 (nuclear casein kinase and cyclin-dependent kinase substrate 1)
- Pbxip1 (PBX homeobox interacting protein 1)
- Pkm (pyruvate kinase M1/2)
- Pmf1 (polyamine-modulated factor 1)
- Pml (PML nuclear body scaffold)
- Pou2af3 (POU class 2 homeobox associating factor 3)
- Prdm16 (PR/SET domain 16)
- Prmt2 (protein arginine methyltransferase 2)
- Psip1 (PC4 and SRSF1 interacting protein 1)
- Psmc3ip (PSMC3 interacting protein)
- Qki (QKI, KH domain containing RNA binding)
- Rbck1 (RANBP2-type and C3HC4-type zinc finger containing 1)
- Rbm14 (RNA binding motif protein 14)
- Rbm39 (RNA binding motif protein 39)
- Rela (RELA proto-oncogene, NF-kB subunit)
- Rrp1b (ribosomal RNA processing 1B)
- Ruvbl1 (RuvB-like AAA ATPase 1)
- Rwdd1 (RWD domain containing 1)
- Sertad2 (SERTA domain containing 2)
- Sirt1 (sirtuin 1)
- Smarca4 (SWI/SNF related BAF chromatin remodeling complex subunit ATPase 4)
- Smarcd3 (SWI/SNF related BAF chromatin remodeling complex subunit D3)
- Snw1 (SNW domain containing 1)
- Supt3h (SPT3 homolog, SAGA and STAGA complex component)
- Supt7l (SPT7 like, STAGA complex subunit gamma)
- Tacc1 (transforming, acidic coiled-coil containing protein 1)
- Taf11 (TATA-box binding protein associated factor 11)
- Taf5l1 (TATA-box binding protein associated factor 5 like 1)
- Tfap2a (transcription factor AP-2 alpha)
- Tox2 (TOX high mobility group box family member 2)
- Tox3 (TOX high mobility group box family member 3)
- Tp53bp1 (tumor protein p53 binding protein 1)
- Trerf1 (transcriptional regulating factor 1)
- Trim13 (tripartite motif-containing 13)
- Trim14 (tripartite motif-containing 14)
- Trim15 (tripartite motif containing 15)
- Trim31 (tripartite motif-containing 31)
- Trim32 (tripartite motif-containing 32)
- Trim37 (tripartite motif-containing 37)
- Trim5 (tripartite motif-containing 5)
- Trim52 (tripartite motif-containing 52)
- Trim62 (tripartite motif-containing 62)
- Trim8 (tripartite motif-containing 8)
- Trrap (transformation/transcription domain-associated protein)
- Tsc22d1 (TSC22 domain family, member 1)
- Ube2l3 (ubiquitin-conjugating enzyme E2L 3)
- Ube3a (ubiquitin protein ligase E3A)
- Usp22 (ubiquitin specific peptidase 22)
- Wwc1 (WW and C2 domain containing 1)
- Yaf2 (YY1 associated factor 2)
- Zic3 (Zic family zinc finger 3)

Genes annotated directly: enables, IBA; ISO (17):
Hcfc1, Jmy, Jup, Lpin2, Med13, Med27, Myocd, Mysm1, Nrip1, Ppargc1b, Smarcb1, Ssbp3, Tada1, Taf6l, Taf9, Tcf20, Trip4

Genes annotated directly: enables, ISS; IEA; ISO (9):
- Bud31 (BUD31 spliceosome associated protein)
- Med1 (mediator complex subunit 1)
- Arglu1 (arginine and glutamate rich 1)
- Trim28 (tripartite motif-containing 28)
- Usp16 (ubiquitin specific peptidase 16)
- Carm1 (coactivator-associated arginine methyltransferase 1)
- Nup98 (nucleoporin 98 and 96 precursor)
- Dazap2 (DAZ associated protein 2)
- Tdrd3 (tudor domain containing 3)

Genes annotated directly: enables, ISS; IBA; IEA; ISO (4):
Bcl10, Cited2, Cited4, Yap1

Genes annotated directly: enables, ISS; ISO (17):
Tle3, Arl2bp, Thrap3, Per2, Pkn1, Hmga1, Prkcb, Daxx, Kat5, Usp21, Cnot6, Apex1, Cnot9, Park7, Brca1, Mak, Actn4

Genes annotated directly: enables, IBA (23):
Tada2b Sertad1 Pygo1 Kmt2d Crtc1 Mta2 Lmo1 Tp53inp2 Ttn Crtc2 Ss18l1 Ccdc124 Ctbp1 Med20 Pprc1 Lmo3 Ssbp4 Taf6 Pygo2 Tp53inp1 Hcfc2 ENSRNOG00000068380 Dyrk1a

Genes annotated directly: enables, IEA (6):
Cbfb Bcl9 Wbp2nl Bcl9l Ncoa4 Cops5

Genes annotated directly: enables, IBA; IEA; ISO (16):
- Atxn7l3 (ataxin 7-like 3)
- Crtc3 (CREB regulated transcription coactivator 3)
- Ctbp2 (C-terminal binding protein 2)
- Dcaf6 (DDB1 and CUL4 associated factor 6)
- Dyrk1b (dual specificity tyrosine phosphorylation regulated kinase 1B)
- Fhl5 (four and a half LIM domains 5)
- Med12 (mediator complex subunit 12)
- Ncoa7 (nuclear receptor coactivator 7)
- Pou2af1 (POU class 2 homeobox associating factor 1)
- Pou2af2 (POU class 2 homeobox associating factor 2)
- Ss18 (SS18 subunit of BAF chromatin remodeling complex)
- Tada3 (transcriptional adaptor 3)
- Trim24 (tripartite motif-containing 24)
- Wwtr1 (WW domain containing transcription regulator 1)
- Zmiz1 (zinc finger, MIZ-type containing 1)
- Zmiz2 (zinc finger, MIZ-type containing 2)

Genes annotated directly: enables, IEA; IBA; ISO (6):
Sub1, Maml3, Mycbp, Maml2, Ncoa3, Maml1

Genes annotated directly: enables, ISS; IBA; ISO (4):
Mta1, Calcoco1, Tgfb1i1, Ctnnb1
